PMC9646482-mmc10.xlsx-ST10A MR-rep-EA-FDR-Unnamed 2 NR3C2
Homo sapiens, Enrichr library Rummagene transcription factors

Study: PMC9646482
Set type: gene sets mined from supplementary tables of open-access papers
Resource: https://rummagene.com/

Genes (18):
- CD109 (CD109 molecule)
- CPA4 (carboxypeptidase A4)
- ECM1 (extracellular matrix protein 1)
- ERAP1 (endoplasmic reticulum aminopeptidase 1)
- F11 (coagulation factor XI)
- F5 (coagulation factor V)
- IL1R1 (interleukin 1 receptor type 1)
- IL36R (interleukin 36 receptor)
- KLKB1 (kallikrein B1)
- LAMC2 (laminin subunit gamma 2)
- MANBA (mannosidase beta)
- PLXNB2 (plexin B2)
- PROC (protein C, inactivator of coagulation factors Va and VIIIa)
- RARRES1 (retinoic acid receptor responder 1)
- SCARA5 (scavenger receptor class A member 5)
- SERPINE2 (serpin family E member 2)
- TNFSF12 (TNF superfamily member 12)
- TNFSF12-TNFSF13 (TNFSF12-TNFSF13 readthrough)
